lateral element assembly
Homo sapiens, Gene Ontology annotations

The cell cycle process in which lateral elements are formed. Axial elements form a proteinaceous core between the two sister chromatids of each chromosome; the two axial elements then connect along their entire lengths by fine fibers known as transverse filaments, forming the lateral elements.

Identifier: GO:0051878
Parent terms: is a cellular component assembly; is a meiotic cell cycle process; part of synaptonemal complex assembly
Aspect: biological process
Evidence codes: IBA biological aspect of ancestor

Genes annotated directly (1):
- SYCP1 (synaptonemal complex protein 1): involved in, IBA
